ZNF331 (Homo sapiens): relations recorded in curated interaction databases

ZNF331 interacts with APP (IntAct) [PMID 31413325, 35914814]; ARB2A (IntAct/BioGRID) [PMID 28514442, 33961781]; C8orf33 (IntAct/BioGRID) [PMID 21900206]; CCDC6 (IntAct/BioGRID) [PMID 28514442, 33961781]; CENPB (IntAct/BioGRID) [PMID 28514442, 33961781]; CEP78 (IntAct/BioGRID) [PMID 28514442, 33961781]; CTNNBL1 (IntAct/BioGRID) [PMID 28514442, 33961781]; CTTNBP2NL (IntAct/BioGRID) [PMID 28514442, 33961781]; CUL3 (BioGRID) [PMID 35563538]; DAP3 (IntAct/BioGRID) [PMID 28514442, 33961781]; DOCK6 (IntAct/BioGRID) [PMID 28514442, 33961781]; FBLN5 (IntAct/BioGRID) [PMID 28514442, 33961781]; FBXO38 (IntAct/BioGRID) [PMID 28514442, 33961781]; FHL2 (IntAct/BioGRID) [PMID 18255255]; GGNBP2 (IntAct/BioGRID) [PMID 28514442, 33961781]; H1-1 (IntAct/BioGRID) [PMID 28514442, 33961781]; HNF1A (BIND) [PMID 14988562]; HNF4A (BIND) [PMID 14988562]; HNRNPL (BioGRID) [PMID 28611215]; IFFO1 (IntAct/BioGRID) [PMID 28514442, 33961781]; IPO8 (IntAct/BioGRID) [PMID 26496610, 28514442, 33961781]; KCTD2 (IntAct/BioGRID) [PMID 28514442]; KIF7 (IntAct/BioGRID) [PMID 28514442, 33961781]; LRP1B (IntAct/BioGRID) [PMID 28514442, 33961781]; LRP4 (IntAct/BioGRID) [PMID 28514442, 33961781].
ZNF331 interacts with LTBP4 (IntAct/BioGRID) [PMID 28514442, 33961781]; MAPK6 (IntAct/BioGRID) [PMID 21900206]; MRPL28 (IntAct/BioGRID) [PMID 28514442, 33961781]; MRPL45 (IntAct/BioGRID) [PMID 28514442]; MRPL47 (IntAct/BioGRID) [PMID 28514442]; MRPS11 (IntAct/BioGRID) [PMID 28514442, 33961781]; MRPS23 (IntAct/BioGRID) [PMID 28514442]; MRPS24 (IntAct/BioGRID) [PMID 28514442, 33961781]; MRPS31 (IntAct/BioGRID) [PMID 28514442, 33961781]; MRPS35 (IntAct/BioGRID) [PMID 28514442, 33961781]; MRPS5 (IntAct/BioGRID) [PMID 28514442]; MRPS7 (IntAct/BioGRID) [PMID 28514442, 33961781]; MRPS9 (IntAct/BioGRID) [PMID 28514442]; MTERF3 (IntAct/BioGRID) [PMID 28514442]; NEK7 (IntAct/BioGRID) [PMID 28514442]; NIN (IntAct/BioGRID) [PMID 28514442, 33961781]; NR4A1 (IntAct/BioGRID) [PMID 21900206]; OSBPL1A (IntAct/BioGRID) [PMID 28514442, 33961781]; PNMA2 (IntAct/BioGRID) [PMID 28514442, 33961781]; PPP2CA (IntAct/BioGRID) [PMID 28514442, 33961781]; PPP2R1A (IntAct/BioGRID) [PMID 28514442, 33961781]; PPP2R1B (IntAct/BioGRID) [PMID 28514442, 33961781]; PTCD3 (IntAct/BioGRID) [PMID 28514442]; PTK2 (IntAct/BioGRID) [PMID 21900206]; SHCBP1 (IntAct/BioGRID) [PMID 28514442, 33961781].
ZNF331 interacts with SORL1 (IntAct/BioGRID) [PMID 28514442, 33961781]; STRIP1 (IntAct/BioGRID) [PMID 28514442]; STRN (IntAct/BioGRID) [PMID 28514442]; STRN3 (IntAct/BioGRID) [PMID 28514442]; STRN4 (IntAct/BioGRID) [PMID 28514442, 33961781]; SURF2 (IntAct/BioGRID) [PMID 21900206]; TRIM24 (IntAct/BioGRID) [PMID 28514442, 33961781]; TRIM28 (IntAct/BioGRID) [PMID 28514442, 33961781]; TRIM39 (IntAct/BioGRID) [PMID 28514442, 33961781]; USP9Y (IntAct/BioGRID) [PMID 28514442, 33961781]; ZNF212 (IntAct/BioGRID) [PMID 18255255]; ZNF354A (IntAct/BioGRID) [PMID 28514442]; ZNF408 (IntAct/BioGRID) [PMID 18255255].